Organism: Bos taurus
Source: Gene Ontology annotations
Aspect: biological process
Evidence codes: IEA electronic annotation; ISS sequence or structural similarity

Genes annotated directly (1):
- PRR5L (proline rich 5 like): involved in, IEA; ISS

Genes annotated directly: involved in, IEA (5):
- SDC4 (syndecan 4)
- GNA12 (G protein subunit alpha 12)
- FER (FER tyrosine kinase)
- RAC1 (Rac family small GTPase 1)
- APPL2 (adaptor protein, phosphotyrosine interacting with PH domain and leucine zipper 2)

Further genes annotated to more specific terms (10):
- DDR2 (discoidin domain receptor tyrosine kinase 2)
- DMTN (dematin actin binding protein)
- FGF2
- HYAL2 (hyaluronidase 2)
- ITGB1BP1 (integrin subunit beta 1 binding protein 1)
- MACIR (macrophage immunometabolism regulator)
- MIR124A-1 (microRNA mir-124a-1)
- PRKCE (protein kinase C epsilon)
- TGFB1 (transforming growth factor beta 1)
- THBS1 (thrombospondin 1)

GO term: regulation of fibroblast migration
Any process that modulates the rate, frequency or extent of fibroblast cell migration. Fibroblast cell migration is accomplished by extension and retraction of a pseudopodium.
Identifier: GO:0010762
Synonyms: regulation of fibroblast cell migration
Parent terms: is a regulation of cell migration
Regulates: regulates fibroblast migration
Child terms with annotated genes: positive regulation of fibroblast migration (5); negative regulation of fibroblast migration (6)
